GO term: negative regulation of cardiac muscle hypertrophy in response to stress
Species: Macaca mulatta
Database: Gene Ontology annotations
Description: Any process that stops, prevents or reduces the frequency, rate or extent of cardiac muscle hypertrophy in response to stress.
Identifier: GO:1903243
Synonyms: down regulation of cardiac muscle hypertrophy in response to stress; down-regulation of cardiac muscle hypertrophy in response to stress; downregulation of cardiac muscle hypertrophy in response to stress
Parent terms: is a negative regulation of cardiac muscle hypertrophy; is a negative regulation of cardiac muscle adaptation; is a regulation of cardiac muscle hypertrophy in response to stress
Regulates: negatively regulates cardiac muscle hypertrophy in response to stress
Aspect: biological process
Evidence codes: IEA electronic annotation

Genes annotated directly (2):
- ATP2B4 (ATPase plasma membrane Ca2+ transporting 4): involved in, IEA
- LMNA (lamin A/C): involved in, IEA
